Organism: Arabidopsis thaliana
Source: Gene Ontology annotations
Aspect: cellular component
Evidence codes: IBA biological aspect of ancestor

Genes annotated directly (1):
- AT3G58730 (vacuolar ATP synthase subunit D (VATD) / V-ATPase D subunit / vacuolar proton pump D subunit (VATPD)): part of, IBA

Further genes annotated to more specific terms (28):
- VAB3 (ATPase, V1 complex, subunit B protein)
- AT4G26710 (ATPase, V0 complex, subunit E)
- AT3G28710 (ATPase, V0/A0 complex, subunit C/D)
- VHA-A3 (vacuolar proton ATPase A3)
- AT2G16510 (ATPase, F0/V0 complex, subunit C protein)
- VMA10 (vacuolar membrane ATPase 10)
- VHA-A1 (vacuolar proton ATPase A1)
- AT4G02620 (vacuolar ATPase subunit F family protein)
- VAB1 (ATPase, V1 complex, subunit B protein)
- VHA-A (vacuolar ATP synthase subunit A)
- VAB2 (ATPase, V1 complex, subunit B protein)
- VHA-E2 (vacuolar H+-ATPase subunit E isoform 2)
- AT4G32530 (ATPase, F0/V0 complex, subunit C protein)
- DET3 (vacuolar ATP synthase subunit C (VATC) / V-ATPase C subunit / vacuolar proton pump C subunit (DET3))
- VATG3 (vacuolar ATP synthase G3)
- AVA-P1 (ATPase, F0/V0 complex, subunit C protein)
- VHA-C3 (vacuolar-type H[+]-ATPase C3)
- AVA-P4 (vacuolar H+-pumping ATPase 16 kDa proteolipid subunit 4)
- AVA-P2 (ATPase, F0/V0 complex, subunit C protein)
- AT1G20770 (coiled-coil protein)
- TUF (vacuolar ATP synthase subunit E1)
- AT3G28715 (ATPase, V0/A0 complex, subunit C/D)
- VHA-A2 (vacuolar proton ATPase A2)
- VAG2 (vacuolar ATP synthase subunit G2)
- AT5G55290 (ATPase, V0 complex, subunit E)
- AT2G25610 (ATPase, F0/V0 complex, subunit C protein)
- AT3G42050 (vacuolar ATP synthase subunit H family protein)
- VHA-E3 (vacuolar H+-ATPase subunit E isoform 3)

GO term: proton-transporting V-type ATPase complex
A proton-transporting two-sector ATPase complex that couples ATP hydrolysis to the transport of protons across a concentration gradient. The resulting transmembrane electrochemical potential of H+ is used to drive a variety of (i) secondary active transport systems via H+-dependent symporters and antiporters and (ii) channel-mediated transport systems. The complex comprises a membrane sector (V0) that carries out proton transport and a cytoplasmic compartment sector (V1) that catalyzes ATP hydrolysis. V-type ATPases are found in the membranes of organelles such as vacuoles, endosomes, and lysosomes, and in the plasma membrane.
Identifier: GO:0033176
Synonyms: hydrogen-translocating V-type ATPase complex
Parent terms: is a proton-transporting two-sector ATPase complex; is a cation-transporting ATPase complex; is a ATPase complex
Child terms with annotated genes: vacuolar proton-transporting V-type ATPase complex (21); proton-transporting V-type ATPase, V0 domain (14); proton-transporting V-type ATPase, V1 domain (13)
